Organism: Sus scrofa
Source: Gene Ontology annotations
Aspect: biological process
Evidence codes: IBA biological aspect of ancestor; IEA electronic annotation

Genes annotated directly (1):
- PIK3R4 (phosphoinositide-3-kinase regulatory subunit 4): involved in, IEA; IBA

Genes annotated directly: involved in, IBA (5):
CHMP1A BECN2 BECN1 CHMP2B CHMP2A

Further genes annotated to more specific terms (11):
- SNF8 (SNF8 subunit of ESCRT-II)
- VPS25 (vacuolar protein sorting 25 homolog)
- CHMP5 (charged multivesicular body protein 5)
- PTPN23 (protein tyrosine phosphatase non-receptor type 23)
- VPS28 (VPS28 subunit of ESCRT-I)
- CHMP6 (charged multivesicular body protein 6)
- CHMP4A (charged multivesicular body protein 4A)
- CHMP4B (charged multivesicular body protein 4B)
- VPS36 (vacuolar protein sorting 36 homolog)
- STAM (signal transducing adaptor molecule)
- VTA1 (vesicle trafficking 1)

GO term: late endosome to vacuole transport
The directed movement of substances from late endosomes to the vacuole. In yeast, after transport to the prevacuolar compartment, endocytic content is delivered to the late endosome and on to the vacuole. This pathway is analogous to endosome to lysosome transport.
Identifier: GO:0045324
Parent terms: is a vacuolar transport; is a vesicle-mediated transport
Child terms with annotated genes: late endosome to vacuole transport via multivesicular body sorting pathway (11)
